Organism: Homo sapiens
Source: ChEA3, ARCHS4 co-expression library
Content: the 300 genes whose expression follows the factor's most closely across public RNA-seq samples

Co-expressed genes (300):
IGHE, IGLV2-8, TSPY9, TSPY4, TSPY8, TSPY1, TSPY10, MPEG1, TSPY3, IGLC2, FRAT2, FCN1, PBX2, H3-3A, CCR2, PLBD1, NADK, CFP, CTSS, IL6R, RCOR2, TLR8, LFNG, NFAM1, CD1D,
LILRA1, HCK, FGL2, FGR, ZBTB7B, SPI1, NCF2, DTX4, LRRC25, RXRA, ARRB2, RNF44, SH3BP1, DLL1, ZDHHC18, LRRN1, ARAP1, ITGB2, MYO1F, GLT1D1, LILRB3, RCC2, ADGRE3, CYBB, TNFRSF17,
GMIP, VASP, P2RY13, ALPL, MNDA, CYP2S1, CXCR1, NBEAL2, SIRPB2, LILRB2, HNRNPA1, RASSF2, MARCKSL1, WAS, FRAT1, DLL3, NLRC4, VANGL2, SIRPB1, CEACAM3, MAGEA1, ARHGAP27, LYZ, F11R, CXCR2,
PLCB2, SALL2, TNFRSF10C, SECTM1, FMNL1, TENT5B, SP1, GNAI2, OSCAR, HK3, RASGRP4, IGF2BP1, ZNF710, TXNIP, PRKCD, FAM157A, NECTIN1, ARHGAP30, CPVL, FLOT2, SLC6A6, LILRA2, CCR3, PTAFR, FPR2,
FPR1, TCF3, EFHD2, CECR2, ALOX5, HRH2, CLEC7A, ADA2, ARHGEF2, CSNK1G2, CLEC12A, BMF, CD300LB, SIGLEC5, CYTH4, GRK2, TEAD2, ATG16L2, RARA, KDM1A, IRF8, SOX2, SLC45A4, XPO6, MARK2,
NCF1, NCF1C, JAML, SOX3, IL17RA, SOX21, MIDN, SIGLEC14, ABTB1, LIN28A, GPC4, TBC1D14, SMARCC1, RPS6KA1, PLA2G2F, GLDC, SLC12A9, R3HDM4, MACROH2A2, PILRA, SMAP2, CSF2RB, MCL1, PHOSPHO1, AKNA,
ZNF467, ACER2, UTF1, MMP25, MXD1, MAP3K3, ARAP3, IRF7, UNC93B1, PGD, VNN2, ZIC3, SLC35E2B, ADAM8, THEMIS2, TRIM71, FCGR3B, LYN, NIPSNAP1, ULK1, SMARCA4, VRTN, NCF1B, ABCA7, ARID3B,
MED25, CBX2, TRIM28, WDTC1, RBMY3AP, TNFRSF1B, LILRA6, PYGO2, DGCR2, DOK3, MSRB1, KCNE3, COTL1, STAT6, EFNA2, LPAR2, MICAL1, ITGAM, EHBP1L1, KDM4B, ADCY7, GRK6, KDM5B, LIMK2, TYMP,
TSPY2, IGFBPL1, GPBAR1, POU5F1, MAGEB1, FGD3, CORO1A, HIC2, LTA4H, TLR6, FOXO4, CBL, ATXN7L3, EIF4EBP2, PSAP, TYK2, GCA, PROK2, AUTS2, XAB2, C5AR1, S100A9, RAB43, OTUD5, CCR1,
SH3BP5L, KDM3B, LSP1, SLC7A7, IGDCC3, TMEFF1, TLE3, CDH23, SEPHS1, SYK, CHST15, LRRTM1, GOLGA2P7, LILRA5, UPK1A, MAML1, SH3BP2, DCAF15, ARHGAP45, HLA-B, GPR160, ADGRG3, RPS7, GRHL3, CYCSP19,
KLF13, MAN2B1, EVI2B, TKT, TRAF4, KSR1, HIRA, EFS, ELF4, FIGNL2, MSRB3, NES, CSK, ICAM3, ZNF219, NUAK2, HCG27, SINHCAF, PTPRS, NOTCH1, TLR1, CPPED1, ARID1A, PAGE2B, SSBP3,
SEMA6A, DDR1, PHC1, SIGLEC9, TMSB15A, ZNF385A, RHBDL3, SMO, STK40, APOBEC3A, FGD2, CSF3R, DNM2, ABCD1P5, NAGA, PLEKHO2, EFNB1, FCGR2C, PREX1, CCDC88B, HLA-C, CNOT3, DPEP2, CARM1, CBX3P9

Transcription factor: MYCL (MYCL proto-oncogene, bHLH transcription factor)
